GO term: chylomicron remodeling
Species: Macaca mulatta
Database: Gene Ontology annotations
Description: The acquisition, loss or modification of a protein or lipid within a chylomicron, including the hydrolysis of triglyceride by lipoprotein lipase and the subsequent loss of free fatty acid.
Identifier: GO:0034371
Synonyms: chylomicron remodelling
Parent terms: is a triglyceride-rich lipoprotein particle remodeling
Aspect: biological process
Evidence codes: IEA electronic annotation

Genes annotated directly (3):
- APOA4 (apolipoprotein A4): involved in, IEA
- APOH (apolipoprotein H): involved in, IEA
- LPL (lipoprotein lipase): involved in, IEA
